Organism: Drosophila melanogaster
Source: GTRD 18.06
Method: at least one ChIP-seq meta-cluster of the factor in the promoter, -1000 to +100 bp from the transcription start site

Bound genes (1656):
CG14795, CG1806, D19B, Klp68D, Atat, CG8306, Cyp12a4, beta-PheRS, Kdm5, asRNA:CR45104, Desat1, lncRNA:CR45267, ctrip, CG4887, tRNA:Glu-CTC-2-3, grsm, lncRNA:CR45684, step, Hpr1, CG42810, ball, Pde11, Clic, Tango5, lncRNA:CR43651,
CG44001, Drp1, CG17977, Phs, CG33169, Dus2, shd, CG32176, Nelf-E, CG8079, osy, lncRNA:CR44854, PlexB, CG42380, Galk, Fbxl4, Trmt6, lncRNA:CR45678, RNaseX25, Hmgs, dlp, exp, CG42486, Alp1, fz2,
Fib, Glo1, lncRNA:CR44999, Tl, NetA, Taf4, Top1, CG3548, Su(z)2, HSPC300, CG7600, tmod, CG12171, al, Rab5, Rpe, Ttd14, Or88a, Den1, Gyf, FBgn0265988, muc, Svil, PIG-C, CG9147,
PGRP-LF, Nepl5, gish, tou, emc, CG1103, CG42361, Hsl, smash, Sc2, dpr10, CG5541, snoRNA:CG31191-a, CG7029, Caf1-180, snoRNA:Me28S-A774b, CG2656, Pino, CG5004, jp, dre4, CG6511, Tmem18, Hen1, RapGAP1,
pyd, Ir60e, tko, lncRNA:CR45150, Akt, sax, CG5805, CG8520, NTPase, CG17544, Lk6, E5, Oatp74D, CG33947, CG12194, geminin, Pex19, shot, HtrA2, CG7322, Efr, CG1492, disco-r, Mtl, fal,
Coq4, Eip74EF, pirk, CG7772, GstT3, Atg6, Polr3E, asRNA:CR45163, Best1, mtgo, ssp3, CG10638, Dyro, CG9737, HisRS, SNF4Agamma, dally, CG33932, gce, regucalcin, CG17292, Dmtn, slv, nmo, lncRNA:CR44868,
c12.2, FBgn0261014, eEF1gamma, fz, roq, CG12299, CG12560, moi, Nop17l, RpS25, SrpRbeta, asRNA:CR45895, Hex-A, CG16903, lncRNA:CR44621, lncRNA:CR43642, ps, Cad87A, B-H1, Gbeta76C, snoRNA:Psi18S-1275, CG5510, CG5151, amon, rau,
CG18622, CG31636, CG8519, Rae1, Prp40, Gpo1, mol, Miro, GstZ2, CG5880, snoRNA:Psi18S-525c, CG14933, CG4291, MsrA, CG7601, Vps33B, snoRNA:Me18S-C1366, CG8892, CG6610, snoRNA:U49:66Db, fra, Cyp6a9, Ufsp1, CG42524, Mvd,
FBgn0260441, Pgant9, Ras64B, CG17734, spri, hppy, CG9004, CG17834, CG14434, Ntmt, Pbp49, CG5096, fzy, CG46303, l(1)G0196, RpL29, lmgA, Uch-L5, dock, Rab2, lncRNA:CR44763, Chd64, Tret1-1, CG46339, CG6424,
Syx17, E(var)3-9, RpLP2, Hecw, DnaJ-60, Obp99b, Tgs1, CG1354, Tpi, CG13850, Mkp, RpL14, fliI, snoRNA:Me28S-C2645a, Ppa, CG33090, Dph5, Sobp, Hpf1, mRpL53, lncRNA:CR43493, lncRNA:CR44034, CG1635, CG42329, CG43293,
cni, CG30122, asRNA:CR45270, crb, Tsp42Ee, pigs, lncRNA:CR44209, cnc, numb, CG2993, CG43219, CG8036, l(2)gd1, goe, Mer, CG42671, CG31626, Pez, Adck1, CG31650, CG33792, Jheh2, fz4, CG4360, Pop2,
Ugt37D1, CG15279, grh, bon, CG5335, FBgn0086081, HSPBAP1, ETHR, tank, RpL26, CG14965, CG10413, bcn92, Tcs5, CG11857, IleRS, lncRNA:CR44895, Rbsn-5, Uvrag, RpS5a, CG13603, bcd, Gs1, Wdr24, Secp43,
Ero1L, tRNA:Leu-CAA-2-3, Hk, svp, ara, lncRNA:CR44741, CG3625, l(3)73Ah, CG1965, CG14995, Snoo, Shab, PyK, Kpc1, CG46311, asRNA:CR45445, RpL34b, fiz, raskol, snoRNA:Me28S-G2173, CG7148, ci, tRNA:Trp-CCA-2-2, Vha16-5, CG5611,
CG5292, Pde6, Rsf1, Reg-5, Ubi-p63E, CG6470, lace, Mob4, Frl, snoRNA:Me28S-C2645b, CG9917, mim, Cyt-b5-r, frj, Mnr, CG13609, CG11353, klu, CG8834, DUBAI, tRNA:Tyr-GTA-1-8, MESR6, Tsf3, Sh, Btk,
lute, RpS28b, vari, lncRNA:CR31044, CG3847, snoRNA:Psi18S-525b, HemK1, PIG-F, disco, CG42379, Pgm1, Skp2, Ac76E, CG16756, Mnn1, CG44008, Top2, CG1468, rogdi, Set2, pnr, ATPsynF, Dfd, Tsp42Ea, Tgt,
FBgn0028336, jar, Prx6c, CG5002, CG9626, PGRP-LC, Setd3, Sox14, cv-d, CG31126, spz, Usp39, mir-4978, CG17726, cib, REPTOR-BP, Adk2, lncRNA:CR43654, magu, Psc, CG13887, vas, CG9512, IPIP, Dph2,
snoRNA:Psi28S-1153, larp, CG32982, CG13893, Cyp6a20, Regnase-1, PAPLA1, CG6333, Usp10, CG11970, CG32365, rho, Pdss2, Tapdelta, snoRNA:Me28S-G3255a, CG31121, bbg, mys, CG10462, Orct2, Pde8, Fhos, mRpL41, CG11790, CG13430,
Inx2, CLIP-190, Ggamma1, Tina-1, Uhg4, snoRNA:229, Dlc90F, CG34140, Spps, fru, ome, mri, Col4a1, CG10584, Idh3b, rdgB, asRNA:CR45185, NaPi-III, mew, CG5535, EloB, COX6B, asRNA:CR43425, lncRNA:CR46006, Jheh1,
Stt3A, CG31457, chas, GCS2beta, RpL19, CG30428, foxo, Dll, CG34126, pum, CG5577, CG4860, NimC1, Neb-cGP, CG17648, CG14857, CG5098, tRNA:iMet-CAT-1-5, Rac2, zf30C, Nf-YB, Gpat4, ovo, CG2765, CG32638,
mRpS23, Fas2, BtbVII, Nadk1a, GluProRS, lobo, CG13806, CG8389, dnc, CG7379, Nepl20, rdx, mura, sick, CG14968, rod, lncRNA:CR44299, Srg3, RFeSP, CG32115, CG11788, CG12974, CG17712, CG2003, px,
dikar, lncRNA:CR43837, AGO1, Syb, srp, PNPase, Ltn1, CkIalpha, boi, IntS11, Gs2, ReepA, CG10936, Eno, kraken, trbd, CG3253, CG12054, TM9SF4, Tsp66E, slim, wcy, srl, mfr, c12.1,
Mthfs, CG12236, Ufd1, CG10600, RagA-B, Nulp1, CG7099, CG45087, eIF2Bbeta, CG10565, CG32147, TfIIA-S, Vti1a, CG5068, CG5131, nod, MKP-4, CHMP2B, Uhg3, lncRNA:CR45277, unc-5, RhoGEF3, pav, FBgn0038341, Cerk,
RpL8, mRpL23, asRNA:CR45342, ab, ben, Sbds, lncRNA:CR43626, CG3223, Cftr, FER, RasGAP1, NaCP60E, CanA1, CG10681, Gli, Rpn8, RpS2, Mpc1, CG2924, mRpL18, mir-4977, rdgC, tws, Nuak, RYBP,
ArfGAP3, FBgn0259704, CG42381, LysRS, lncRNA:CR43126, dah, CG31431, Brca2, opa, CrebB, CG6928, CG5715, alpha4GT1, Imp, CG10947, CG14971, CG8765, Sox15, His2Av, RpL18A, CG10581, CG10359, X11L, CG3358, dpp,
Cyp28a5, SamDC, Polr2I, Hsp83, Nopp140, FBgn0266446, ken, Gnpat, Polr2F, CG7841, oxt, FAM21, CG33465, CG2816, ena, muskelin, SecS, Mnat9, lncRNA:CR44842, CG11779, Lip4, CG30099, CG14100, RpS14b, tRNA:Tyr-GTA-1-7,
nanos, Sptr, CG7675, CAP, Coq7, sgll, Oseg2, chb, Pym, lncRNA:CR43314, Rrp42, Prp39, Act5C, wdn, FBgn0260388, CG43737, CG6293, Eglp1, CG8353, SsRbeta, Vav, CG5087, CG6685, CG13926, lncRNA:CR44206,
Nup154, RhoGAP18B, lncRNA:CR44103, Hr96, Grip84, CG14253, CG11052, spas, Pkn, Taz, Fsn, CG6254, Ppt2, Fmo-2, Charon, tRNA:Lys-CTT-1-13, CG17328, wnd, CG13585, Octbeta2R, rho-7, MFS14, IM18, car, ttv,
dod, CG2145, shi, Chro, elB, lncRNA:CR46229, sens-2, CG4496, CG14414, Pgk, Pcyt1, CG3337, CG12016, CG7130, Dif, CG8563, Boot, snoRNA:Me28S-C2645c, CG17490, tzn, SLIRP2, lncRNA:CR43882, Lrr47, CG7747, CG44325,
MrgBP, Mmp2, Ctr9, Ptpmeg2, caps, Pask, CG17032, blot, CoRest, PTPMT1, Nup37, CG3609, Syx7, snoRNA:Psi28S-2444, Epac, PAN3, FBgn0262511, lncRNA:CR44759, snoRNA:2R:9445205, tRNA:Ser-GCT-1-1, Dpp10, lncRNA:CR45670, CG12935, Cyp6u1, Nepl17,
T48, Cln7, CG16959, CG33695, 14-3-3zeta, eEF2, pzg, Ten-m, Myc, CG13369, eIF2A, whd, CG32276, betaCOP, Nepl19, Nup205, CG3520, r-l, CG33170, CG1998, FBgn0035707, Rsbp15, Rai1, Smyd3, mir-282,
FBgn0036125, S6KL, Sardh, CG13097, Ube4A, Dp, Nt5c, DPCoAC, RhoGAP93B, Ube3a, CG31759, CG13334, fbl, CG31174, DhpD, Tsp86D, CG8026, CG12963, mir-314, Pop4, lncRNA:CR44733, Elp5, MESR4, CG9855, Abl,
CG2321, CG15117, lncRNA:CR44127, mRpL47, Thor, CG3085, CG3788, CG42613, Pglym78, Srrm1, en, jet, Tpst, Sesn, CheA56a, CG34034, Ggt-1, Or9a, CG6094, ksr, FBgn0037636, RpL41, CG4707, oc, Uhg5,
Fas3, CG10512, MED6, CG5290, Bx, CG15533, Z600, CG7272, IntS4, CG13390, yps, laza, chm, sp3, CG17029, Lim1, Acsl, CG44000, Adgf-D, CG8547, CG7881, CG12402, snoRNA:Psi18S-176, csw, Axn,
Nf-YA, CG14856, dup, CheB42c, Dpit47, N, mir-14, raw, CG1888, snoRNA:Me18S-C1968, CG42272, pnt, CG33144, Bet1, pygo, Doc3, CG14085, PolrMT, lig, Pal1, CG7458, CG7430, CG13005, rgn, rhea,
gpp, CG13096, CG32170, AcCoAS, lncRNA:CR43411, Dph1, CG15093, ro, cpo, eIF6, Ziz, Chchd3, mir-4954, lncRNA:CR42549, CG8360, ninaG, CG10026, SP1173, CG31793, CG1907, sug, InR, robo2, Pus1, CG33453,
CG18128, CG32579, lncRNA:CR44415, TRAM, Adar, mip120, Vsx2, CG42238, msn, corto, Atg9, FBgn0026370, Sec61gamma, CIA30, CG12828, Bem46, CG14645, TfIIS, lncRNA:CR31781, CG4199, CG4768, CG10431, CG10147, Aldh7A1, Tsp42Ed,
CG42360, bves, Tdg, Ten-a, snoRNA:2R:9445410, CG12863, mir-3642, lncRNA:CR45433, Tsp26A, CG11099, Dhit, asRNA:CR45928, rasp, vkg, CG33155, ecd, mld, CG5455, ca, obst-B, CG30472, lncRNA:CR45564, CG31789, Sur-8, RabGGTa,
RpS10b, CG15717, CG9920, CG14860, lncRNA:CR45808, Drat, CG4820, CG12301, tRNA:Ala-TGC-1-1, CG5180, Got2, AOX1, RluA-1, CG3407, asRNA:CR45135, asRNA:CR46082, alpha-Catr, asRNA:CR45341, SCOT, Fkbp39, CG3165, sced, P58IPK, CG13671, lncRNA:CR44740,
CG4338, Fur1, lncRNA:CR45421, Rpn1, eIF3a, FBgn0284250, htk, CG4497, RpS16, Mondo, Ets21C, Kdm3, lncRNA:CR45183, Hrs, EMC6, Nup93-1, lncRNA:CR44285, CG2162, CG32767, Sirt2, noi, CG18549, CG10949, Moe, mRpS10,
CG5126, vig, Nrt, Alas, CG7990, CG1764, CG4615, wts, CG5757, CG8679, caup, VhaAC45RP, CG5112, Bulli, erm, asRNA:CR43957, CG13807, tna, Rubicon, CG18135, Gbeta5, nub, CG31076, CanB, CG42516,
CG17928, lncRNA:CR44762, RtGEF, CG31436, Duox, Sgf29, CG42568, Ubc6, Srp14, FBgn0266448, Mic26-27, CG9981, FBgn0021818, pasi1, Hph, Vinc, Glyp, l(2)dtl, snoRNA:Psi28S-3342, rictor, CG6006, CG3984, Tsp29Fb, Lamtor3, RpL11,
CG3698, CG10038, l(3)neo38, Calr, CG3009, CG5721, Dhc16F, GEFmeso, hpo, kra, CG8230, RpL17, Mtch, CG9641, CG6066, bnl, Cdk2, CG1628, brm, cora, alphaTub84B, CNT2, CG31637, CG7694, CG3040,
ptc, Not1, Tollo, msi, CG4995, Prosbeta1, lncRNA:CR45609, CG17803, Nsf2, Ptx1, CHKov1, asRNA:CR44960, snoRNA:Psi18S-525a, SoxN, lncRNA:CR34044, mir-2501, Gal, Shc, CG14609, heca, Prosalpha5, GatA, CG5808, Rpp30, CG1542,
lin-28, CG11030, ND-B8, Taf1, wuho, Fkbp14, TTLL4A, mei-41, Vamp7, CG11241, frc, lncRNA:CR45962, l(2)k01209, PGRP-LD, Rtf1, CG8117, CG5273, Jarid2, awd, Myo31DF, CG11069, kek5, Cp190, IFT52, sowah,
Cad99C, Sar1, lncRNA:CR45748, CG31523, FBgn0267912, lncRNA:CR44934, inv, htl, RpS28a, COX5B, sncRNA:204, moody, ctp, AMPdeam, E(bx), lncRNA:CR46268, FBgn0266526, CG7737, CG31145, ATPsynE, CG3552, MED19, Rop, Mvl, HPS4,
RpS15Aa, Uck, RpL23A, CG8176, primo-1, dmt, CG5381, lncRNA:CR45517, CG12121, CG10621, snoRNA:Me28S-C3227a, CG17746, CG13042, btsz, nes, CG4565, Hsp27, inc, Eip75B, Rpi, CG45101, lncRNA:CR43958, tRNA:Ile-AAT-1-8, PPP1R15, Spn43Ad,
bab2, Dscam1, CG32022, Mps1, Pgant4, CG3630, CG7530, Ugt36D1, Ubc2, Rtnl1, Vps4, Tailor, FBgn0285962, Myt1, Bet3, CG13484, snoRNA:Me28S-U1848, Zip48C, mir-986, CG4586, pyr, amn, CG15120, CG10165, fkh,
pk, Shrm, jigr1, CG4998, Hem, Idh, MED10, MFS10, MESR3, CG15706, beat-IIIc, Chchd2, Spn43Ab, CG1105, Nadk2, Sarm, CG1275, CG9747, snoRNA:Psi28S-2949, Npc2a, Hrd3, Rm62, JMJD7, Argp, yuri,
Rho1, snoRNA:Psi28S-1175a, cN-IIIB, ND-20, spag, CG45085, Pits, Fbxl7, Ald1, lncRNA:CR44867, mthl2, lola, CG9328, CG31688, CG8372, lncRNA:CR44805, FBgn0035416, tRNA:Val-AAC-2-3, Jra, Acsx4, Cad74A, Spc25, milt, CG1236, SAK,
CG14712, Vsx1, Dronc, asRNA:CR45828, Stacl, sut1, Nelf-A, asRNA:CR44168, CG11444, FBgn0050497, sigmar, simj, Ent2, Hsc70-3, Esyt2, ATP8A, dj-1beta, CG3776, CG1607, Lon, Sting, CG3437, CG2006, CG6912, CG7878,
CG17124, CG31729, dmrt93B, tty, REPTOR, Ugalt, hyx, smal, GstT1, eIF2Bepsilon, CG4607, Pisd, Mob2, PIG-M, CG9896, CG32452, TP53INP, Kank, POSH, pod1, CG10602, snoRNA:Psi18S-640a, Pdk1, CG5326, lncRNA:CR44440,
Ufc1, CG8298, snoRNA:Or-aca5, Polr2D, CG12290, Mad, vvl, CG42788, Meltrin, CG12643, Vang, wrd, CG13901, Cpr, Prosbeta5, promL, CG17570, Ugt36F1, lmgB, inaE, lncRNA:CR43459, CG7810, bdwf, Blos3, sdk,
Reg-2, ND-ASHI, stl, FBgn0266421, CG4049, CG10738, esc, CG10702, CG5902, DAAM, slif, mir-4949, SpdS, dgo, Top3beta, CG12769, CG4666, Cipc, Hakai, CG8132, Rpp20, CG1792, RpL7, CG30411, CG18262,
CG2218, Mgat2, CG10055, Ac78C, IP3K1, Gip, CG11741, RecQ5, Pef, CG42542, CG32428, pcs, CG43102, Rrp45, CG11975, Taf2, CG30159, CG15747, kmr, ph-p, RhoL, RpL9, stc, CG6966, jvl,
CG7639, PKD, tRNA:Ser-GCT-2-4, Pur-alpha, kay, CG31516, CG8414, snoRNA:Psi28S-3327a, CG1637, snRNA:U1:95Ca, Alg3, Plap, CG5853, Cyp4d1, CG9300, Pkc98E, CG17294, CG5758, Fbw5, Ih, CG4949, snoRNA:U49:66Da, CG1239, asRNA:CR46005, SelR,
Mnt, Pdxk, fray, Atox1, PDCD-5, Ugt302C1, Btnd, CG32075, mir-4981, Rcc1, FBgn0266451, sog, CG13014, LanB2, elav, Lmpt, CG1074, AP-1sigma, CG2100, asRNA:CR44429, CG3556, Pdrg1, sesB, Itgbn, upd2,
CG5214, Awh, E2f1, Vm32E, snoRNA:Me28S-C3227b, CG16798, Fbl6, Msp300, Cyp301a1, CG13896, l(1)G0320, solo, CG14629, CG4882, Cmpk, CG32085, CG7656, RpS29, CG5849, cg, CG14762, Mrp4, BORCS7, CG32795, comm,
TM9SF3, lncRNA:CR45400, CG11275, trn, asRNA:CR46263, ATPsynC, rut, Hacd2, mRpL13, C3G, CG43894, Naa20A, Ripalpha, sona, EDTP, ClC-a, Cyp4e2, Ing5, Rs1, CG31211, Reps, RnpS1, CG5254, wapl, CG1622,
Chd1, Cox17, TH1, Nadsyn, tai, CG9498, trh, Unc-115a, Rrp40, gzl, asRNA:CR44806, Usp5, CG17261, CG13295, snoRNA:Me28S-A774a, CG4612, asRNA:CR45175, CG3862, Pepck1, asRNA:CR43933, CG6479, Ada2a, mir-4955, mRpL11, RpS27,
fs(1)h, lilli, FBgn0086080, arg, lncRNA:CR44748, Ae2, sdt, COX7AL2, CG31689, aux, Exn, Ssl1, RpLP0, trol, Son, Phm, Nt5a, Tsp42Eo, CG10332, osp, CG10444, Zwilch, Ube4B, Kdm2, Ip6k,
Gnmt, ZnT63C, CR43158, Wdr62, brv3, snoRNA:Me28S-A982a, La, Nup214, snoRNA:Psi28S-1232, CG9782, SuUR, NC2alpha, CG32512, CG12159, NimB2, CG14610, CG4839, mir-995, CG11882, CG7806, mRpL1, Muc68D, Slu7, scyl, Alg7,
wg, FBgn0036998, NetB, fok, CycB, Reph, CG33116, CG16787, bark, L2HGDH, ec, knk, CG8112, GstE12, CG1142, GstE13, eIF3d1, RpS4, ncd, CG5973, Unc-76, M7BP, asRNA:CR46093, Art3, CG13002,
SCCRO4, Kap-alpha3, mthl14, Mcr, pico, Nedd4, CG18747, Cul2, rdgA, CG4294, rib, cv-2, Cda5, CG9776, CG34290, hh, bero, JhI-26, CG7523, lncRNA:CR43641, CG46315, prage, CG31922, apt, CstF64,
HLH54F, FBgn0259705, Cdk12, P5cr, alpha-Est10, skd, lncRNA:CR32111, CenG1A, nebu, crc, bs, Tie, eIF4A, Fatp1, Mkk4, for, SK, Axud1, Hmu, koi, CG18809, PolI, Der-1, Gprk2, a,
PIG-U, CG4267, yki, CG3902, bi, CG13501, lncRNA:CR43263, CG12237, CG15390, bbx, mrn, mRpS16, LpR2, Vha100-2, zpg, Eip63E, smp-30, deltaCOP, CG3420, lncRNA:CR43644, CG11180, smg, CG6465, H, trsn,
Idgf2, chn, pbl, E(spl)m3-HLH, slmo, tRNA:Ser-GCT-2-5, tin, fws, Fam92, lncRNA:CR31840, asRNA:CR43257, Sptz, RagC-D, snRNA:U6:96Ac, mam, Sema5c, siz, CG10185, Galphai, Gga, tRNA:iMet-CAT-1-4, lncRNA:CR43130, Ndf, stan, Slik,
tRNA:Val-CAC-1-1, Cyfip, CG14339, Atx2, Arl1, CG3163

Factor: ftz-f1 (ftz transcription factor 1)
